# Dbf4-dependent protein kinase complex

Organism: Bos taurus
Source: Gene Ontology annotations
Aspect: cellular component
Evidence codes: IBA biological aspect of ancestor

A heterodimeric protein complex required for the activation of DNA replication origins; comprises a catalytic subunit and a regulatory subunit (in Saccharomyces, Cdc7p and Dbf4p, respectively); complexes identified in other species generally contain proteins related to the Saccharomyces proteins.

Genes annotated directly (2):
- DBF4 (DBF4 zinc finger): part of, IBA
- DBF4B (DBF4 zinc finger B): part of, IBA

Identifier: GO:0031431
Synonyms: DDK
Parent terms: is a nuclear protein-containing complex; is a serine/threonine protein kinase complex
